Organism: Mus musculus
Source: CellMarker 2.0
Tissue: Intestine
Condition: normal

Marker genes (8):
- Dlk1 (delta like non-canonical Notch ligand 1): experiment (PMID 35085231)
- En1 (engrailed 1): experiment (PMID 35085231)
- Pdgfra (platelet derived growth factor receptor, alpha polypeptide): experiment (PMID 35085231)
- Vim (vimentin): experiment (PMID 33306673)
- αSMA: experiment (PMID 35085231)
- Col1a1 (collagen, type I, alpha 1): experiment (PMID 33306673)
- Myh11 (myosin, heavy polypeptide 11, smooth muscle): experiment (PMID 33306673)
- Acta2 (actin alpha 2, smooth muscle, aorta): experiment (PMID 33306673)

Cell type: Fibroblast, Intestine
Cell Ontology: CL:0000057
Papers: Distinct populations of crypt-associated fibroblasts act as signaling hubs to control colon homeostasis. PLoS biology 2020 (PMID 33306673) | Colon stroma mediates an inflammation-driven fibroblastic response controlling matrix remodeling and healing. PLoS biology 2022 (PMID 35085231)
